microRNA set: negative regulation of cilium assembly
Species: Homo sapiens
Database: miEAA, miRPathDB GO Biological process mature

microRNAs (3):
- hsa-miR-34b-5p
- hsa-miR-34c-5p
- hsa-miR-449a
